Factor: LMO1 (LIM domain only 1) (part 3 of 4)
Species: Homo sapiens
Database: GTRD 20.06
Method: at least one ChIP-seq meta-cluster of the factor in the promoter, -1000 to +100 bp from the transcription start site

Bound genes, continued:
TERF2 KATNA1 C11orf96 WDR97 METTL2B AP001625.2 IRF9 SMIM13 RNU6-1121P PDCD7 SLC37A3 ZKSCAN5 ISCA2 AMBRA1 CDC37 ITGB2 NKTR CENPV MED17 GABPB1 GIT1 MFSD1 ENSG00000186184 TUFM FRG1-DT
ABI1 EHBP1 VPS33B-DT MEGF8 DENND5B ENSG00000182814 ENSG00000249056 SLIT1 MIR1205 TRAPPC14 GTF2F1 AC120498.6 TMEM128 CYC1 CFAP96 CATSPER2P1 ENSG00000203761 ENSG00000223398 CEP131 DNAJC19 PRSS3 RTN3 SNRPD3 NPPC PPIE
ENSG00000271099 EMSY PEX16 IL17RE HSD11B1 ZDHHC6 ISCU IFT57 LAS1L ENSG00000254678 SLC8B1 DLX1 TNPO1 ZNF644 AXIN1 TIGD3 FAM111B TMEM219 TOR1AIP1 KLHL36 AEBP2 CCDC125 SPCS1 NSMCE2 SGPP1
HAUS4 ESPL1 SNN AC069148.1 CLSTN2 LNPEP COQ9 IGHV3-13 ARPC1A ABCA3 ENAH NENF HYKK SETDB1 EXOC2 RWDD2B LINC01891 PPFIBP2 ALDH3B2 ENSG00000269590 SQLE-DT LOC105374971 LOC122526780 XYLB ENSG00000187172
MOV10 BAMBI SLC1A5 ENDOV SLC71A2 ADA2 KANSL1 CPD ENSG00000267314 ENSG00000251455 ENSG00000275294 SLC25A44 AK6 SORD2P SRSF2 CLHC1 AP001062.2 CDHR3 NGRN NBEAL2 BRPF3 MYO1B-AS1 AC064801.1 ENSG00000227755 VARS2
PPP2R3C BAIAP2 TMEM177 SARAF SNORD104 FAM234A CEBPG AP005202.1 MIR23A SLC35E2B DUBR USP47 CTU2 RBM33 FBH1 ENSG00000257379 CBR3-AS1 MKI67 POMT1 PRPF39-DT SEC62 ERICH1 VPS26BP1 NUFIP1 TP53BP1
BANK1 AC110769.2 SLC25A45 SLC5A4-AS1 DISP3 STK32C CTC1 RPS2 PRCP TOR2A CIAO1 AASDH POLN SH3GLB1 EZH2 TIGD5 MAHAC MED23 SPACA6 ENSG00000278020 AMZ2 ENSG00000268889 DNPEP-AS1 ENSG00000261202 SCOC
FRS3 RSL24D1 RPS15 GPAM ENSG00000255432 HSD11B1L SLC25A17 ENSG00000226856 GSTZ1 DYNLL1 EDEM1 RBMX AL031123.2 RAC2 MYCBPAP YJU2 AC095057.2 AP2S1 ENSG00000262099 FEM1C TTC28 DEPP1 HGH1 AC011445.1 BCL2L11
LINC02352 AL031432.3 MCMBP SERINC3 DEDD2 NUDCD3 SLC67A1 CTNNAL1 ENSG00000283549 RUSC1 CTNNBIP1 MIR191 ZNF552 COX7B CDC37L1 MTLN RBM15 SBDSP1 TCEA1 CEBPA-DT ZNF607 MYL4 ECH1 DRC12 ZNF703
CCDC150 HCST PLEKHJ1 FAABTP YAF2 CANT1 CUTC AZI2 CILP C1QTNF1 AC090115.1 SYNGR4 NKIRAS1 YWHAQ LOC124900372 RNA5SP492 ADD3 PTPRA ARHGAP10 EFNA4-EFNA3 RRBP1 AKAP17A RPS7 OTULIN ARL16
LTN1 LSM7 PYROXD1 ERP29 KMT5C AGO4 ZNF485 ARHGAP32 KRTDAP CYTH4 ENSG00000273270 FAR1 ENSG00000267120 RASAL3 AL158835.2 NAGLU KCTD5 UBAC2-AS1 DYNLL2 ENSG00000261071 TIMM50 TSPAN1 NLRC5 DENND1A AL136309.4
KTN1-AS1 HNRNPLL BRD7 ZNF444 ENSG00000225675 CCDC126 NFRKB NUDT18 SCFD1 SF3B2 ITPR1-DT SDHC RNPS1 TMED3 IFT70A CEMP1 ESD GOLM2 GDF9 KMT2E PER3 B3GAT1 FANCG ATAD2B NDUFA12
ARMC5 CYSLTR2 SNHG25 AC027682.3 LIMS1 TARS2 KDELR1 LINC03023 AL359764.1 ZNF611 MORC2 ZNF45 LRRC63 CD226 ENSG00000175170 TEX22 RNF157-AS1 NARS2-AS1 PHF5A USP54 DARS1-AS1 PPP2CA RORA-AS1 ENSG00000235280 KLHL29
MICALL2 AC011731.1 IFT140 LOC107984010 POP4 NFS1 PHF7 CEP83-DT PROX1 TXNIP CCDC24 ENSG00000275646 SH3GL1 TUBB2B EIF4B REST MIR4434 UPF1 DCUN1D5 ENSG00000258982 NT5C3A PUS10 PLD2 ZNF526 NDUFB7
ADGRB2 TXNL4A FBXL4 TSC22D4 ARHGAP15 H4C8 LINC01089 TRIM36 CETN3 WIPI2 TOB1-AS1 TNRC6C PTGES3 OSTC WAPL-DT MED1 PPP1R16A TIFA DNAJC1 PITX1 DOC2A TXNRD3 BACC1 SUPT20H AL136301.1
SNX3 FCF1 ENSG00000255121 PSIP1 TTC17 PIPOX SEMA7A USP53 CREB3L2 MYMK EMD GATB CAPN5 SLC14A1 RALA RNU6-920P MIR1302-3 SHCBP1 FAM89A LINC01607 ENSG00000260519 TNRC6B TMEM132A CNTRL TRIM2
BIVM SPINK2 ENSG00000214439 AP2B1 EMX1 TBC1D32 ACO1 SRF B4GALNT1 TMEM184B STING1 TUBGCP4 MCM6 RGS4 NFKBIA NDUFC1 AC135178.4 SYT5 ENSG00000231294 BTBD6 CRLF1 AC079610.1 BRAP ZNF837 BTF3
AC114489.1 CCNF KCNIP3 ENSG00000223635 OSER1-DT EMSY-DT LINC02328 NT5DC1 DYNLT2 TJP3 ATP5MK GORASP2 TEX10 TNFSF8 C14orf132 C8G DLD RNU7-27P MRNIP HEMK1 LGALS2 MIS12 TMEM161B LINC02798 PRMT3
CANX TSPYL5 AC005920.1 GPR137B FASTKD4 PRSS3P3 CCDC57 KIAA1671 ITFG2-AS1 TRAK2 LRP11-AS1 ATP7A MPZL1 ZNF74 FAM204A PLPBP PIK3R2 EOLA1 AC025766.1 ZNF646 ZNF503 AC104389.5 GPHN CDHR2 RNASEH1
ZNF429 ERG28 PSMC2 CCDC142 NT5E PRRT1 HROB PCBP2 FARS2 RCOR2 STARD9 TWF2 RRAGA ZAP70 SPAG1 KNOP1 REXO2 UBAP2L LRP5 C9 MARCHF10-DT PPP4R4 PIERCE2 PLEKHM1P1 KCTD7
TBL3 MRPL49 HIPK1 INTS9 MED21 ZCCHC8 DRAM2 ARL2-SNX15 HECA TTC9 DNAJC14 HOOK2 TAF4B DKC1 ADAMTS17 RELT MBTPS1 TRAF7 PTK2B ATG16L1 FICD ZNF789 HMGCS1 MTA2 KCNN4
ZNF77 ENSG00000230731 MRPL10 KCTD10 POM121C RPS6KA4 MROH1 EPHB3 KLHL32 LOC105376892 ITGB4 ENSG00000279121 ATP2B4 RABEP1 PPDPF LACC1 PRAG1 DCTN1 RAPGEF3 LINC03051 L2HGDH LOC124901355 FYRD1 PLK1 RAD1
THEM6 MRPL53 ENTPD5 GCC2 ADAD2-AS1 ICE1 SGK3 UQCC5 NIT1 BTBD7 AL133551.1 HSP90AA1 ZNF397 KIAA0586 COMMD9 HGSNAT UBR3 TERF1 MCUB PRXL2B TJAP1 ENSG00000274605 ATOSA CYP20A1 ENSG00000231856
BTBD3 ABHD14A GTF2IP12 GRASLND ENSG00000272853 GGH TMEM126A SV2B KBTBD4 TRMT61B HSF1 RNF4 NUDCD2 TM9SF1 HSPB1 SMCR8 VAMP3 CYCS CEP164 HS3ST3B1 REN SCRN1 C3orf18 TMEM232 PROSER1
LOC105371735 KLHL20 PREX1 MYH10 FAM86FP HOXA6 PDE5A CDC5L CENPQ CYP2J2 ENSG00000227775 SUN2 WDHD1 IGSF22 RAD51B NDRG1 VDAC2 MAPK14 FNTA SATB1 MRFAP1 SLC26A6 ENSG00000282996 ZNF57 PLSCR1
FEM1A CKAP5 BPGM AP3M2 LINS1 MOCS3 NDUFA10 LYPLA2 PCBP4 LOC101929657 MYO9A USP44 RWDD3 RNU5E-1 ENSG00000256591 RPS21-DT ENSG00000224162 TIA1 LINC00507 ARRDC1 SF3B4 HYOU1 SNORA21 NF1 LOC105371240
IGHV3-7 BIN3 RGS12 LPIN2 SLC30A9 FHIP2B RALGAPA2 EARS2 IL10 CEMIP2 KCTD21-AS1 ITPRID2 ZFYVE16 ENSG00000260861 AP000769.2 CCDC102B RIDA LYSET C22orf46P GABARAPL2 ZNF217 CCDC71L COPE POLR3E AKR1D1
ZNF683 AIF1 PMPCA C9orf78 PARP2 EIF5A SLC29A1 MUC12-AS1 FIGNL1 MLLT1 MOB1B MIMS2 RPL13 MYL12-AS1 FNDC5 PTPN2 FAM3A LYN GABARAP ENSG00000249096 TTC24 SCLT1 POC1A ENSG00000244301 YIPF3
TEN1-CDK3 UNC119B ZNF335 SLC71A1 STOM FOCAD-AS1 DPM2 RGS14 TOP3A SPIRE2 ZNF622 RFNG PPOX AC009403.2 NRBP1 EXOSC6 PGAP1 MRPS2 TRPM8 YKT6 MRPL30 ATG13 ZNF280A CYRIA NDUFA3
ZNF428 PPP6C ENSG00000219682 BDH1 SAAL1 SELENOT SLC35D1 ZNF589 HERC1 ENSG00000240535 ENSG00000250299 NFAT5 TIMM23B TG LMBR1L SLC35A5 TXNL1 DHODH KIF7 CHCHD7 ABHD11 DCTD DCUN1D3 AMPD3 MYCBP2
ZSWIM6 QKI PRKCQ-AS1 TRMT112 C19orf48P RNU1-1 BRDT SNHG15 UBR1 BICRAL PRELID1 MTMR14 KDM2A MTBP TRIM26 PLD6 CXADR ZNRF3 HHEX MAP2K5 THAP9-AS1 MPRIP OSGEPL1 TNFRSF14 ENSG00000228323
ENSG00000225632 FAHD2A ENSG00000281760 HDAC10 CKAP2 ZC3H12A CD81-AS1 MTND2P28 COLGALT1 PYURF AP001453.1 TFAP2E-AS1 ACSL6 ENSG00000280187 RGS16 CFAP58 ENSG00000233456 EIF3J-DT TICRR AP003717.1 CNIH2 ADAT3 RIOX2 QTRT2 BCL7A
AL445190.1 PHIP ENSG00000263884 RNF8 POLR2E C17orf113 DCAF6 AC008764.6 SNF8 ENSG00000253582 ATP1A1 ENSG00000215447 C1orf159 HMG20A BTD GTF2IRD1 RADIL KLHL18 UBFD1 ZFAND1 PLAC8 CNP H3C4 MTHFSD SPATA13
LINC01972 RBPJ AKAP2 EP400P1 JADE1 MTCH1 ABCF1 ENSG00000277142 ARL15 RPL36A-HNRNPH2 TMPO TMEM214 DCTN4 RNVU1-34 DHRS4L1 ENSG00000240875 ARPC4 UGCG AC025262.1 THSD4 ZNF440 ADAM33 AC092667.1 ENSG00000263551 CYB5R3
ADSS2 R3HDM2 ERN1 MFGE8 TBC1D9B CSNK2B TM2D3 APPL1 MTM1 TAMM41 EIF5B MRPS24 ANKRD40 RPL37P10 ENSG00000253320 TMEM39A NDUFA6-DT MLXIP NDFIP1 POFUT4 ENSG00000258674 MAST2 CYTH1 MIB1 MIR7-3HG
VAV2 MIR6821 AC009812.1 ENSG00000235181 PPP1R3D AC005786.2 RAC3 SIX5 PRDX4 RNU5A-1 SPACA9 SMAD3 ZSCAN32 NUP88 GNA15-DT RPUSD2 SRP72 ZNF304 RAB1B AC010634.1 ZFHX2 CPSF1 CECR2 CCNG2 PKM
ENSG00000261220 PI4KB MIR5188 GALNT4 HSH2D DNAJB11 LOC124903031 PSMA2 MED18 MIF DHX58 GATA3 SLC43A1 TBCC ENSG00000272523 AQP11 MFF LRRC57 AC034102.3 BAIAP3 CFAP263 ENSG00000272679 DNAJC24 TBL2 PIM2
NUCLEOLIN SCN3A SLC25A24 NOTCH1 AL138762.1 ST3GAL4 GRAMD1A BTN2A1 ZNF71 LPIN1 ENSG00000258999 ENSG00000170647 USP7 SEMA4D PGAP4 ZSCAN21 ZAR1L ABCC10 NAMPT PTPN12 RAC1 EMG1-1 PTPN4 PPFIA4 ASRGL1
DNAJC2 LINC02404 ENSG00000254687 FAM171A2 MIR4787 ENSG00000271538 FASTKD2 BICD1 CDC26 GOLGA1 SUSD6 SCAMP4 MOB3C BAIAP2-DT ACADM ZNF281 AC010319.3 BRD10 AC243585.2 TRMT2A PRMT6 TMEM169 MIF4GD TRIB2 GSN
PXMP4 SLC49A4 RPUSD3 PIN1-DT CLTB PTPN22 ZNF862 AL663074.1 ENSG00000256028 VAMP8 CDK6 SPRED3 ENSG00000272869 ZNF273 KBTBD2 DNAJC30 AGO3 ENSG00000227508 FAT1 RNU6-92P LRFN3 PMPCB ENSG00000256566 RPS6KB1 RELL2
AP2A1 ENSG00000279065 CASTOR3P TDRKH ZBTB7B PBRM1 MNAT1 RNVU1-19 SLC39A13-AS1 ZNF721 LIMA1 NDUFAF7 RNF103-CHMP3 AC009495.3 PGGT1B RP2 SIGLECL1 LSM1 ERCC6L2-AS1 AL590787.1 SANBR H2AC4 RBM27 TLE1 H2BC14
ADARB1 E2F7 ENSG00000233797 SH2D5 H3C10 NSD3 H2AC21 YWHAE ARSK TIGD4 PRR5 ENSG00000214593 ITPKC TRBC2 DROSHA PALD1 RPS14 CRIP1 AL450263.1 ENSG00000235988 CRACR2A DNAJB12 NUTM1 TMEM9 ACTN1
SETDB2 ZNF44 DNMT3A PGS1 ENSG00000271119 ZNF527 RSBN1L CMTR2 MAML2 LLPH-DT EDF1 C6orf89 FGF7 ZFAND2A-DT TLCD3B ZNF587 SIN3A MTARC1 TMEM71 ENSG00000265008 WARS1 CYP2R1 LOC101928796 NDUFB10 NFIC
DNAJC25-GNG10 GIMAP1 PFDN2 MED9 CCDC14 INIP ZNF714 RRS1-DT MAP7D1 GDF1 ENSG00000251301 AC002470.1 TMEM237 CCNJL NME7 KIF18A SFI1 GSDMD HAGH TAF9B CCZ1P1 ENSG00000254692 PITRM1 SLC25A36 KPNA5
POLE TMEM41B KAT2A RPL22L1 FADD COX4I1 LOC101928053 AC246787.2 GMFG ALG2 ZNF554 ZFP82 CEP78 PAPOLA EVA1C ZC3H10 AL691403.2 CSNK1E PELP1-DT CALCOCO1 NASP UBB SUCLG2-DT ZNF627 GNPNAT1
SPIDR MTSS1 LINC01518 REPIN1 RPL6 WASHC4 TRAIP NUP98 AL139246.1 CDK12 DENND6B RBM34 ARMC2 AC025287.2 TOB1 MARCHF2 SRCAP-AS1 ZNF75D THOC6 ERI3 PLPP5 PITPNA HAGHL PTAR1 LSM14A
AC099788.1 EPC2 LOC105370489 NHERF1 ANKRD24 ILKAP RHEB S100A10 H2BC6 TBCCD1 LOC105371430 MAN1B1 PPP2R5B POFUT2 MYO9B SLC16A10 RPL38 RFTN1 MSS51 METTL17 ACVR1 NAXE GNE TSC22D2 TTLL6
ZFP41 TRBV13 GINS1 KCNMB4 VLDLR MTCL1 EEF1A1P24 HMGXB4 MAGOH MAD2L1BP RC3H2 GPNMB ENSG00000251396 ZNF236-DT HP1BP3 FIP1L1 SNRPD2 AP2A2 ACAD9 NOL9 AC008734.2 CEP295 MAP3K21 RPP38-DT ENSG00000225880
TK1 LCA5L LINC02614 DHCR7 AC051619.8 ALG3 ATXN3 SLC25A38 AL353708.3 TBC1D24 RBM26 IMPA1 ENSG00000256861 ATOSB METTL13 APC PLPP1 AL359710.1 FASN NLRP3 HMGXB3 PIAS2 RUFY2 LHPP HID1
ENSG00000215838 ZNF513 ENSG00000228274 HSD17B10 TRAPPC2 PPM1K CWC22 TP53I13 RPN1 TARS3 ARHGEF19 UNC45A GAR1-DT LRP4-AS1 UBE2D3 ZNF408 TRMT1L PCYOX1L KIF5A INKA2-AS1 GNB1 MGAT4A CDR2 NUSAP1 AP3S2
SEPTIN2 MTFR1 FAM86KP LOC100421116 PTPRK VPS33A MRPL18 LOC105371079 NCKIPSD AC068189.1 CKMT2-AS1 CLN3 EXD1 DDX24 AK9 TEF ANGEL1 ENSG00000279257 CEP152 CD101-AS1 GRPEL2 AC010735.2 NR4A1 TNFRSF4 SLC20A1
THBS3 TCEAL8 MOB4 HOOK3 REXO4 ZBTB10 ENSG00000064489 ALKBH4 CUTALP TBPL1 ADGRE3 ENSG00000255518 ZNF12 EIF2AK3-DT TMEM129 UBA3 ZNF620 TSPAN14 WDR35 ACAT2 SUMO3 NEK4 CCDC136 LITAF ATP2A1-AS1
RXYLT1 UNC5B NDUFS1 NMT1 STAM2 CDC25A FUCA1 ATP1B2 P2RY8 PNCK ENSG00000266101 SLC41A3 ST6GAL1 PSEN2 LOC124901405 ZNF394 NAGPA RNPEP ADD3-AS1 SBNO2 DHX36 UBE2E1 LINC01550 LOC102723838 MRPL45
NBR2 ZNF174 CHRNA1 ZBTB11-AS1 EDRF1-DT ACTN4 ATP5F1E AKT1S1 HYLS1 AC005332.4 ABHD13 LCOR TMEM184C INCA1 ITM2C ZNF843 UTP20 PSME3 HARS1 ENSG00000255966 MKRN2 RPL35A GFM1 RPH3AL-AS1 TRPC4AP
ZNF616 PUM1 HDAC4-AS1 ENSG00000267477 CYP51A1 RAD50 CDK7 ELF1 CD4 ENSG00000278200 THAP5 COQ8A DUS1L ZSCAN16-AS1 EFCAB11 FSD1L S100A1 AL449266.1 SEC61G VAV1 ENSG00000263045 ADHFE1 RPL35 DYNC1H1 DPYSL2
AL121612.1 DEDD TMTC4 ENSG00000230021 POLR2G WDR5B NUMBL ZKSCAN1 ENSG00000260479 PLD3 BAG5 COX7A2L DHX37 CERS1 H4C5 PRKAA1 ENSG00000259467 RPS4XP16 CGN YME1L1 COQ8B NDUFA8 TRAF3IP3 ENSG00000270562 EVI2A
CCDC38 ECD AP005273.1 SMO UPP1 MIR150 P2RX1 P4HA2 PYCR1 SVIL GSTM2 ENSG00000258529 CALM1 FAM171A1 ENSG00000271949 ATP7B CCR5AS CRTC3 AP4E1 GMDS-DT AAAS HS2ST1 DGKQ RNU6-1105P GRK3
KPTN ACSL3 IL4I1 ATP5MJ RPLP1 HPS6 GFER ANKS3 AC068831.6 SF3B3 PARP16 MAU2 MT-TF BUD31 IFT54 FABP5 H2AC17 TMA7B FAM76A SEPHS1 RN7SL749P ENSG00000269921 RNA5SP74 C9orf72 PSMG3
FLYWCH1 LCK PARL BCAS2 SPA17 TADA2A UFSP2 ENSG00000279708 EIF2B2 ENSG00000277830 DRG1 EEIG2 ATP6V1D OST4 APOBEC3D NDRG2 DDX18 ALG9 AP001469.3 TRIM38 LENG8-AS1 H4C11 RANBP3 ZFAND2A ENSG00000224032
PRKACB OBI1 UNKL AAMP LINC01353 PWWP3A MAP6D1 ALG10 ENSG00000278773 IKZF1 CEP15 MIR3178 ENSG00000261215 LOC107986277 INTS8 HENMT1 AL513211.1 IRGM NEK9 TIMM13 ENSG00000236519 ENSG00000256030 SNX30 RNF123 SORD
PPP5D1P GPSM3 LOC101928994 TECR RPL7L1 NUCB1 IRF3 DOCK11 CHD1 ERICH6-AS1 NDUFB4 ZNF184 BMPER HOMER2 FADS2 CCDC28B UQCRB KMT2A CSK ANKRD36 MFSD11 NET1 ETS2 SLC41A1 VIM
PNPLA6 RAB11A LOC100996437 GEMIN8 ZFR ENSG00000263798 RNU6-220P RIPOR3-AS1 CBX2 RNF126 ENSG00000261067 RALGAPB TMEM42 TRAM2 CALU XRN1 HNRNPUL2 SNX15 ZNF121 ETNK1 UBASH3B TMEM143 RASGRP4 HUS1 NT5C
SLC22A11 EBNA1BP2 ECHDC2 MTA3 NDC1 IDE MYBPHL ZSWIM4 TRIB1 ENSG00000258285 KLHL26 PTCD3 NFKBIL1 SMG6 CEP128 ENSG00000259595 ENSG00000264488 AC002310.2 KLF16 CTDSPL2 BRCC3 MID1IP1 GINM1 RHEX CCNL1
MT-TK RANBP10 ENSG00000228782 MAD1L1 PTMA TTC33 LINC02321 METAP2 SPRING1 PCTP TPD52L2 ELOVL5 DGCR6L KLHDC1 SMARCD1 KLK1 RNA5SP75 ID2 ARL6IP6 B4GALT5 MLLT3 LOXL3 MORN3 TWF2-DT GSTO2
HILPDA-AS1 RAD54L IFT43 TMEM65 FASTKD1 GAREM1 PSTPIP1 LEMD3 SAMD8 CCDC22 GOLGA5 RBM12B SNIP1 MTIF2 TMEM53 ADARB2 ZNF488 ATXN2L LOC100421173 C12orf76 USP1 PPP1R12C FPGT COX15 PHC3
ODF2L XRN2 ACTR3 TMPOP2 ENSG00000260669 CLK1 API5 CCNB1 ESM1 RGS5 TMEM106A TMEM43 CHRM3-AS2 FAF1 CASC11 ZNF557 ARHGEF3 CCT8 SMCO4 SERP1 ACACA AC040914.1 C14orf119 DDX28 VEGFB
NDFIP2-AS1 STT3B INTS11 ZNF628 AC010336.1 PSMD14 TRMU SMARCA5 ACTB MIR3913-1 LINC01585 CCS TSPAN4 D2HGDH AP000347.2 SLC38A10 BSG ENSG00000204685 TNRC6A SETD9 CNIH3-AS2 RCC2 ZNF43 IFI16 TMEM33
ENSG00000271576 ENSG00000239544 DNA2 NFIB ENSG00000214347 ERICH6 RPP30 SLC2A6 SORBS1 ENSG00000257327 TRIAP1 INKA2 RPL37A CAB39 NQO1-AS1 LARS2 EFNA3 NEDD8 GOT1 LINC03100 ZFP36L2 RAB40C CCDC92B CCNJ WDCP
PLAGL1 MTTP ARHGEF26-AS1 SDHAF3 TBC1D22B SMUG1 COXFA4 EOLA2-DT HPRT1 SHKBP1 KIF3B MAFK CLDN2 CISD3 PRDM2 ZNF575 ENSG00000180385 THBS3-AS1 EIF4ENIF1 ENSG00000254027 TSNAX CDCA8 DCXR GSTK1 SEPTIN7-DT
RAP1A CFL2 INSIG2 ARK2N XRRA1 AC142472.1 RBM17 SFMBT2 SCAF4 KCTD13 MORF4L1 AC025437.3 SIPA1L3 ZNF138 LOC101928893 F12 SLC12A5-AS1 GNL2 TMEM50B NEU3 NTAQ1 CCDC137 LTC4S OSBPL11 PSMG3-AS1
ENSG00000203321 ZNF775 PMM1 PPHLN1 TBC1D2 MRPS14 SRSF9 TRIP13 ZNF652-AS1 THUMPD3 H1-9P AL138899.1 RSF1 LAT ZNF782 NDUFC2 AC027307.1 MFAP3 KATNBL1 FHOD3 PABPC4 GALNT12 ENKUR ILRUN ENSG00000233672
RAB3IP CD81 KCNC3 C22orf39 CLOCK PJVK ELK1 TMC8 RUFY3 PRDM4 FOXK1 CEP57 FHL1 LAMTOR4 RPL9 MIR186 MROH6 DDX47 ZBTB9 HCN3 GNAL SLC35F6 DSCAML1 AL138966.2 ENSG00000232104
PSAT1 METTL15 ETS1-AS1 OTUD1 ENSG00000122043 AC097359.3 HAT1 UBXN7 SLC16A1 UBAP2 ARF3 ENSG00000282381 ZNF2 BUD23 CIBAR1 NR6A1 ENSG00000278982 ALKBH7 ENSG00000261886 ENSG00000163156 NUP133 SMC6 H2AC10P DRAP1 CFAP92
MAFG TMEM158 ADRB1 TBC1D14 TLN1 GLB1L CA11 PDXDC2P-NPIPB14P AL357078.1 TNFSF12-TNFSF13 SPINDOC AL031848.2 TMEM267 TSPYL4 LBHD1 HMGB3P4 ENSG00000171570 ENSG00000251298 GMEB1 OTX1 ABHD12 SAFB KAZALD1 ENSG00000260641 GLUD1P3
ENSG00000277511 ZNF484 TXNDC11 ENSG00000275942 DMPK SLC46A3 ENSG00000242073 JSRP1 NDUFAF5 ENSG00000232098 FBXO42 DMAP1 PRMT9 AC018653.3 GTPBP6 ANO6 AC093512.1 PSMC3 PDE4D-AS1 LINC00877 HEY2 STRADB TNFRSF21 DENR ZMYM1
LOC100130612 LYSMD4 ST3GAL3 RBM42 CCR7 RMP24 LACTB2 UBA6-DT CPPED1 GALK1 KCNIP2 GALNT6 CEP41 GBA1 KAT2B FOXJ3 ZNF41 ZDHHC7 AC127537.1 TFEB RIOK2 MAST3 CCDC196 MCC GRHPR
CD1A ERG PRAF2 ATP6V0A1 CCDC28A-AS1 HARS2 DBF4 ENSG00000280129 ZNF624 ILF2 MRPL21 SORBS3 MON1B NPY PCNX2 NOP10 RASSF5 AP5M1 RAD18 RTL10 ACAD8 CD55 PEDS1-UBE2V1 ENSG00000124224 ABHD1
TUBG2 DOLK UBOX5 RBL1 H6PD ABRAXAS1 GTF2E1 ENSG00000263020 EMP3 NCBP3 TIMM10 SCRIB ENSG00000261242 DHRS7 PAFAH2 MYCL ENSG00000256966 FGFR1OP2 UBE2Q2 RAB28 POLR1H ENSG00000270024 ATE1 BNIP3P39 HM13
AC005828.4 CALR CNN3 SCRN2 PRTFDC1 B4GALT7 ENSG00000255292 SP3 EIF2AK1 FOXRED1 SP110 LMNB2 AP3B2 AF111167.1 SSBP1 TMEM9B WASL-DT SEPTIN5 ZNF260 TMEM101 EPRS1 PAX9 TXNDC16 RPL39 ENSG00000258790
CCNG1 FMNL3 ENSG00000269303 HMCES ASPSCR1 ZNF574 USP31 ORC2 RNF38 H2BC21 HECTD4 LINC02569 PHYHIP ZNF391 CDK18 CEP135 UPRT ENSG00000220745 TSNAXIP1 UBAC2 DRC9 KIAA2013 H2AZ2 COMMD2 DYNC1LI2
GRAMD1C ATP13A4 TAPBP DNAJC7 SLC2A3 PRR5-ARHGAP8 GAPDH ART5 SAP18P3 MEX3D AZIN2 Y_RNA ABCA2 ESYT2 ENSG00000260213 HIPK3 HUWE1 ENSG00000247317 IQUB GRK2 SCAT1 AVL9 USP45 JRK TTC3
TXNDC5 PUS1 RARS1 ENSG00000228393 PPFIA1 NMRAL1 CCDC87 TRAK1 SUB1 ATPAF1 ENSG00000274798 AP001160.3 C16orf46 MIR6888 TWNK CRYBB1 HNRNPU MRPS10 UBE2A LYPLA1 ANAPC11 ZNF500 AL359711.2 GIPC1 DYRK4
MSH5-SAPCD1 MBD6 SACK1D AL139286.2 AC106871.1 STYK1 NDUFA9 MAPKAPK2 TRIR PLP2 MTATP8P1 UNG AC090948.1 DPEP1 TP53 SLFN5 USB1 MYSM1 ZNF169 ZNF398 RPRD1A TGDS ENSG00000220256 ZBTB17 HTR7P1
XTBD1 ALKBH2 AC005229.4 CTDSP1 GPBP1L1 MIDEAS GPS2P2 SEPTIN7P13 SMARCD3 NECAP1 EPS8L2 AL391069.3 AANAT PSMB3 DGAT2 DERA DDX49 MED13L ATP6V0B HBS1L LINC00365 ZMAT2 ENSG00000260729 ING1 PML
UTP4 CCNC E2F5 FAM110C SDHAP2 RASGRP1 LINC01399 USP22 ZNF512 NSMCE1-DT H2AX ENSG00000277524 PRSS27 ENSG00000233509 AL135786.2 AC112721.2 ZNF22-AS1 ENSG00000269107 FGFR3 UEVLD IFT70B UBXN11 MYO5A RTF1 LRWD1
SPNS1 BTN3A3 NR2F2 TTK BRIP1 MIR3190 ERLIN1 AC005920.4 H4C2 DYNLL2-DT FUOM PFDN4 CMPK2 KRCC1 LINC01547 MAT2A LINC01465 RDH11 SLA2 MED26 CRYBG3 SLC16A7 DRC7 FPGS TXN2
ROGDI ENSG00000242337 FOSB AC022098.4 UQCR11 ODC1 MAPK8IP1 RFC5 FLJ30679 DUSP3 PLEKHH3 TMEM72-AS1 MYL6 SLC2A4 SRD5A1 ZSWIM3 AC016831.1 ENSG00000253720 ENSG00000175779 ENSG00000278041 ABCC11 ZNF385A ENSG00000224093 AC084018.1 RGL2
NDUFS3 ENSG00000261458 DBN1 H1-5 ENSG00000259425 FLVCR1-DT SYT1 PYGO2 IL1R1 TTC1 PRPF39 EIF4EBP2 KIAA1586 ENSG00000280671 CWC27 MBD3L1 AC090360.1 ERMP1 CCT2 METTL22 DBNDD1 POLD4 ENSG00000257052 PLCXD2 TCEANC
RAB11FIP5 ATP5MF ZNF107 CACFD1 SMYD2 ENSG00000269476 WDR3 TIMCC TUBB4B UFM1 RNU5F-1 ZNF276 GTSE1-DT CLEC11A C5orf15 KIAA0513 LINC01572 NAA38 TMEM64 ZNF670-ZNF695 LOC101927687 NT5DC3 HES4 SENP8 GK
FBXO16 MIR130AHG ENSG00000240050 AC073896.4 ZNF767P BTAF1 ENSG00000270427 UHMK1 RLIG1 BPTF CRACDL ATG7 TARDBP RPP38 HSPA8P15 ZNF773 PUF60 MALSU1 CBX1 ESF1 NAA20 TMEM59 SERAC1 PDE4DIPP6 ZNF420
PPIF IGFBP7 ZBTB7C RNU6-1160P ANKRD12 WDR81 ENSG00000245281 RNF20 JMJD1C NOP58 SNAPC5 DENND4C AVPI1 ADNP2 NLK GLI4 ENSG00000254635 CARM1 SESN2 TRAPPC5 DDX41 SMURF2 AC006449.6 TTLL11 ZSCAN26
RHBDD1 IDH1 ARHGAP25 CLEC16A ARHGEF26 ENSG00000235354 ZNF614 ENSG00000249888 PRMT1 TLE4 RPS6P12 ANKRD55-AS1 ZNF549 TBP TRAPPC9 CORO1B NPHP3-AS1 ASH2L GHDC SPOPL FAM227A KDM4A OSCAR WASHC3 TRAV12-3
LINC02724 HLA-A STAM SETX AF129075.2 SSR4P1 AAR2 SKIC2 COG2 TMEFF1 ENSG00000125514 SNRNP48 STK38L AC087623.2 WBP2 RNU2-63P PHOSPHO1 FAM86HP SIAE C1orf122 AHCYL2 INTS10 KTI12 KPNA3 LNPK
ENSG00000158169 WEE1 TMEM134 CNTROB DYNC2LI1 ENSG00000244879 NEAT1 RTN2 ENSG00000283245 SNHG11 MICU3 LOC124904890 FGF14-IT1 FADS3 ZDHHC13 PALLD SLC9A7 NDUFB2 PARP10 ZNF805 CREBRF RNH1 RPSAP74 AC010327.5 ACY3
MIR4536-1 MANBAL CRELD2 AL512598.1 AP001107.3 MSH6 LINC01303 STARD7 HDAC8 SPSB4 IFNGR1 RRN3P1 ENSG00000261439 RPA1 H3P33 PEX10 NOAZFP BRF1 SSR1 ENSG00000263505 MTF1 MRPL37 EXOSC10 NARF PMF1-BGLAP
AL136982.7 DOCK2 WDR36 PTPRG GPR199P MLLT10 COPS8 LY6E CORO6 BECN1 RNFT2 CD2AP YIPF6 RPH3AL ENSG00000260093 NR1D1 ENSG00000182057 ENSG00000267416 ENSG00000248537 VEZT SNORD84 ZNF668 WIZ CCDC134 RNFT1
ZNF654 ZBTB48 ENSG00000258457 GADD45A ENSG00000228506 ENSG00000214900 ZFYVE27 SOAT2 VIPR1 ENSG00000261717 SLC33A2 TNFRSF12A DDHD2 STK36 DCAF8 HOXC10 KCTD16 PCCA NECAB3 COX5B RRM2 WDR70 CPT1A SECTM1 SPECC1
LOC124906209 IFITM1 IFNGR2 TMEM263-DT ZNF581 BRMS1L LOC100506235 AC009509.2 ENSG00000272921 KLF4 ING2-DT HAND2-AS1 MAPKAPK3 PSMB8 ENSG00000257336 MED28-DT SH3GLB2 PTDSS2 SIPA1 RBM18 AC092119.3 TLE5 LRRC27 LINC01134 NBPF12
JPX NALT1 ILK LPAR5 EXOC1 MAP2K7 ZMYM4 RNF216 AFTPH TEDC2 ZNF7 LTO1 RDH13 TMEM208 LRSAM1 GPHRA DIS3L2 CDIPTOSP MAST1 GPR3 MSANTD4 EPDR1 ANKRA2 ENSG00000260101 C10orf88B
LRRC47 IQCC DYNC2I1 DDX23 CDADC1 EEFSEC AP005329.3 IRF8 B3GALNT2 AL049597.2 NCK1 TMEM41A CLIP4 APH1A H2AC8 SMURF1 LINC01366 PLEKHG4 PFN2 MT-TY GPR84 ALG8 MCM8 ELAPOR1 FBLIM1
GPX4 ARPC1B AC096992.2 CD48 UBLCP1 ROCK1 AC010198.1 KCNQ1OT1 DEGS1 AC097713.1 SEC1P GMPPA RPL32P27 AC010997.3 SPARC NDUFV2 APEH AC006511.4 CAPS2 CCDC117 RPGRIP1L STXBP5L ZNF521 HMBS ELOA-AS1
EXOG NCBP1 PTPRN GSC PRKAR2B TNS4 MTMR10 RHOC SEPTIN9 AC136475.3 ZNF236 CARD19 CAMLG CD63 MCRS1 TOMM22 GLYCTK PHF13 CDS1 CD80 SAMD11 ZFYVE1 SRPK2 MIR3180-5 ZNF430
SPOUT1 MRPS30 ALG1L10P MT-CO3 ELAVL3 GNAS CSTF2T TOR1AIP2 AL033528.2 NDUFV1 MAFA ZNF417 ZNF692 LYSMD1 CT62 SERPINB8 INKA1 ENSG00000259555 SCD5 PRKAB1 PHF12 CAP1P2 ENSG00000254091 TNNT1 AGRN
ADH5 STIMATE POLR2K ATP6V1G2 GTF2E2 AKR7A2 APH1B IGHMBP2 HPF1 ENSG00000241641 CD274 TMEM179B DPH2 C8orf82 APBA1 DHPS DCAF12 LAIR1 MYO1D DGKD SMG8 TAMALIN SDCBP2-AS1 MAP2K1 MRPL14
CDCA4 RBBP6 BUB1 ENSG00000255568 FAM47E RASSF3-AS1 CD247 TMEM115 SKP1 TFAM CD96 ARPC2 AL358472.4 AC011257.1 CDC14A LINC01128 LRRC20 ENSG00000279809 ZNF267 EP300-AS1 WHAMM MATR3 CHRNA6 PLA2G12A ENSG00000197536
CAB39L RPAIN PPP3CA-DT DAP KCNJ10 AL136181.1 SLC39A11 ABHD5 JPH1 MYBL1 WDR5 GHITM CCPG1 SLC35G2 DHRS4L2 ADNP ENSG00000231471 TIMM17B DPP10 SNRNP27 GYS1 DNMBP AC116036.2 ZDHHC2 SNORD45C
LINC01228 TNFRSF11A PLCD1 ENSG00000277108 Z99572.1 SELENOO EIF2B3 RNF141 ITGB1 WDR47 ENSG00000283352 TANGO2 ENSG00000263293 EIF1AD AC073842.2 ENSG00000255517 MGAT2 SPAG5 XRCC2 GNAI3 KAZALD1-DT FBXL17 FXN ENSG00000247381 AC128687.2
CS CASP8AP2 NTRK3 SAP130 FASTK VPS39 AL353801.1 ZBTB20 MIR22HG IRF2BP1 GLIPR2 TRIM16 TMUB1 VTI1A CCNK TIAM1 DCLRE1A CERS6 AP004609.3 TSPYL2 MAP3K9-DT ZNF623 H2AZ1 ENSG00000268107 H2AC11
SP2 WASHC2A MIR4425 ZBED3 PDLIM2 LINC01816 CAPRIN2 BCL9L TMOD3 ZNF566-AS1 H4C3 RNGTT ADAM10 ANGPTL6 HLA-B PGM1 SGK1 ZNF254 RPS25P7 CRY1 ENSG00000232874 PYCR3 TAF13 PEX3 PDE6B
NAA80 THNSL1 ERFE SAP30L SNORA26 FLT1 ATF5 TADA1 CASP3 PIK3CD-AS2 TOR1B ENSG00000228327 ACBD5 STAT6 RARS2 PAF1 PRR5L PLSCR3 VDAC1 PPIG LRRC37B AC023389.1 AC004771.3 SH3PXD2A AC098850.2
NAB1 ARRB2 ID3 CARD11 ENSG00000200084 ENSG00000267858 SH2D6 CDK5 FBXL18 ZNF783 SUSD4 SH2B1 SART1 ENSG00000228293 PCBP3 MED19 AC007100.1 MXI1 CENPT LZTS3 KRABD2 RPS26 MNX1 GSPT1 DCTN2
TXNRD2 ACBD7 SLC25A14 MRPS11 HNRNPH3 FIG4 PPP1R13B-DT ZNF84-DT GSPT2 ENSG00000244490 NUDT5 ABHD18 ELOF1 MTMR2 TXNRD1 LINC02722 SEC61G-DT MRPL38 URM1 PRR11 RHOH ZC3H4 TXNDC9 COPS6 ENPP4
DNAI7 ACTR3B PDE4D KAT7 RNF25 CNPPD1 RGS3 CHST11 CD69 MIER3 RAB11FIP2 ENSG00000215464 ENSG00000235532 NUP62 ENSG00000197912 ENSG00000248884 CFAP57 SLC4A2 LRRC37A3 NEK10 GTF2IRD1P1 ARMH3 FEZ2 INO80E GCH1
HEXA LOC105372253 ENSG00000229666 LRRC37A5P CSNK2A1 FZR1 MLYCD AGFG2 LMAN2L STOML1 ENSG00000269859 PGAM5 LOXL4 CITED2 ADAD2 DZIP1L ABCA5 TRAF3IP2 OSER1 PI16 SNAPC3 L3HYPDH AC021491.1 ZNF324 ZBED3-AS1
IL9RP4 LYPLAL1 RFX5 ENSG00000257135 PHTF2 RALGAPA1 ENSG00000273189 GTF3C2-AS2 ZNF345 PHB1 RBM8A DAD1 CDK4 PYM1 PANK2 DPP9 REEP4 OPN3 KRABD5 ZNF771 CDC42SE2 HIF1A-AS3 CENPP RF02164 SLC25A42
RNF149 LRIG3 ENSG00000255508 TDP2 KLHL27 INTS2 DDX11 PCLAF BSN-DT NPDC1 UCHL1-DT PANX1 MRPL16 SEPTIN7P9 PPA1 ZNF765 COL9A2 PNKD RPL23A PECAM1 SRRM4 CALHM1 NPTN SARS2 CLUH
SNAP23 ORMDL3 MKS1 PAK4 HDAC5 DBF4B CCDC66 NCDN STAT5B DNAJA2-DT ALG11 B3GNT2 SOCS4 ERO1B OIP5 CHD2 GPR153 COBLL1 ADAMTS1 UVSSA SNORD54 DPH7 FIS1 ZNF699 TRIM46
SEZ6 ZNF780B ENSG00000264070 PRDX1 COX10-DT DEXI ENSG00000224441 ACYP1 GUSBP11 RELCH MIR4482 CCDC85C NUS1 AGAP1 C5orf34 COPA ENSG00000253866 ENSG00000255427 CENPU ZNF143-AS1 ENSG00000279673 SHARPIN FAM187A CDS2 FAM222A
RNASEH2A PPARA ENSG00000279742 CREB3L3 H1-3 SRCAP KCNQ2 SPON2 JADE2 LYAR VHL HYPK PLTP SRPK1 NUDT6 TCERG1 CCDC92 ENSG00000247735 ACOT8 AC012313.7 AL731577.2 PACSIN1 MRPL57 CYP2U1-AS1 ENSG00000280417
PDHA1 CWF19L2 FIBP MCM8-AS1 TFDP1 IP6K2 CREBZF OSBPL9 ANAPC10 CAMSAP2 ZNF544 GLMN NCOR1 ENSG00000257341 MIR6855 TLE1-DT ARMC7 LINC02090 LINC02534 PHLDB1 SYNE2 ENSG00000272617 NPTXR PABIR2 TNKS2
GON4L SENCR ARPP19 SPATA33 JAG1 PISD ZFP90 ENSG00000206828 ENSG00000111780 CENPM BMP4 PIK3R3 ENSG00000235159 ENSG00000270761 ZNF664 METTL8 CEP72 STX3 AL450992.1 RNF32-DT ZNF8-DT CBLB ANKRD9 STAT3 KYAT1
PGBD1 TXK MYOM2 TMEM63C KGD4 ATP6V0CP3 ZCCHC14 RN7SL525P AGPAT4 ARF4 ATP13A1 PDZD7 ENSG00000227036 ARL11 AC007463.1 SPAG4 MORC3 KLHDC2 DNAAF9 ESYT3 PKMYT1 LPCAT4 AC008763.1 TNFRSF1A PPP2R2A
ENSG00000268790 TLX2 FAM81A CYBA SSBP2 SAMD3 AC010504.1 USP15 SPESP1 MKKS NUDT16L1 MICOS10 SDHAP1 ENSG00000228432 PIH1D1 TMEM200A ZNF37BP ENSG00000280367 TMED7-TICAM2 SIKE1 ARHGAP1 Z94721.1 YWHAB BRK1 LCP2
KIF3C DDHD1 AL020997.2 LIN52 RIC1 LRRC59 THAP11 DCPH1 PIP4K2B SVOPL MEST SNORD46 LAX1 KANTR FLNA ZNF558 EYA3 LINC01535 QTGAL PIGS PIN4 CDK5R2 MIR6825 INPP5K PRKAG1
SYNGR3 POLR2F NOP53 COCH BAD TLCD5 CSGALNACT2 PROSER2-AS1 MFAP1 ZNF8-ERVK3-1 GCN1 APOL2 ENSG00000196951 DENND11 NOA1 FNIP2 FARP2 CEP290 CEP89 ENSG00000259685 ENSG00000228291 ENSG00000277922 ENSG00000248503 SYP TMBIM4
TNFRSF10A-DT DOCK9 CNTD1 UBC DYNLT1 RBM28 PRPF19 ENSG00000258465 KCNB1 RBM20 LOC124905170 PPP1R13L NSDHL SERINC4 MAPDA PCMTD1 CCDC137P1 B9D1 ENSG00000272752 AL132857.1 PCYT1B MLC1 PROX1-AS1 AL139246.5 SRRT
FZD7 ARCN1 ELMO2 ZNF580 AC073655.2 LINC00339 FLNB KDM7A-DT E2F6 ENSG00000228512 SLC2A1 ENSG00000259088 PAXBP1-AS1 JAK1 LRCH4 GLRX5 ENSG00000167774 PROCA1 ENSG00000243479 CSTPP1 ENSG00000258101 AC123595.2 IKZF2 QPCTL ZNF426-DT
RSAD1 PTK7 FHIP1A-DT IER2 NUDT22 VDAC3 KIAA1143 DEK TET3 ZRANB2-DT AC117394.2 ADIPOR1 ZFP91 SLC7A7 ISY1 SLC12A4 MINDY2 PRPF38B ANAPC16 ARHGAP21 SYTL1 MBP ENSG00000214265 ENSG00000230526 CEP20
